KDM2B (lysine demethylase 2B) (part 1 of 4)
Homo sapiens, TFLink, small- and large-scale evidence

Targets (14199):
A1BG, AAAS, AACS, AADAT, AAGAB, AAK1, AAMDC, AAMP, AANAT, AAR2, AARD, AARS2, AARSD1, AASDH, AASDHPPT, AASS, AATF, ABAT, ABCA1, ABCA2, ABCA3, ABCA5, ABCA7, ABCA8, ABCB1,
ABCB10, ABCB4, ABCB6, ABCB7, ABCB8, ABCB9, ABCC1, ABCC10, ABCC11, ABCC3, ABCC4, ABCC5, ABCC6, ABCC8, ABCC9, ABCD1, ABCD3, ABCD4, ABCE1, ABCF1, ABCF2, ABCF3, ABCG1, ABCG2, ABCG4,
ABHD1, ABHD10, ABHD11, ABHD12, ABHD12B, ABHD13, ABHD14A, ABHD14A-ACY1, ABHD14B, ABHD15, ABHD16A, ABHD17B, ABHD17C, ABHD18, ABHD3, ABHD4, ABHD5, ABHD6, ABI1, ABI2, ABI3, ABITRAM, ABL1, ABL2, ABLIM1,
ABLIM2, ABLIM3, ABR, ABRACL, ABRAXAS1, ABT1, ABTB1, ABTB2, ABTB3, ACAA1, ACAA2, ACACA, ACACB, ACAD10, ACAD11, ACAD8, ACAD9, ACADL, ACADM, ACADS, ACADSB, ACADVL, ACAN, ACAP1, ACAP2,
ACAP3, ACAT1, ACAT2, ACBD3, ACBD4, ACBD5, ACBD6, ACBD7, ACCS, ACD, ACE, ACER1, ACER2, ACER3, ACHE, ACIN1, ACKR2, ACKR3, ACKR5, ACLY, ACO1, ACO2, ACOT1, ACOT11, ACOT12,
ACOT13, ACOT7, ACOT8, ACOT9, ACOX1, ACOX2, ACOX3, ACOXL, ACP1, ACP2, ACP5, ACP6, ACP7, ACRBP, ACSBG1, ACSF2, ACSF3, ACSL1, ACSL3, ACSL4, ACSL6, ACSS1, ACSS2, ACSS3, ACTA1,
ACTA2, ACTB, ACTG1, ACTL6A, ACTL6B, ACTL9, ACTMAP, ACTN1, ACTN2, ACTN3, ACTN4, ACTR10, ACTR1A, ACTR1B, ACTR2, ACTR3, ACTR3C, ACTR5, ACTR6, ACTR8, ACVR1, ACVR1B, ACVR1C, ACVR2A, ACVR2B,
ACVRL1, ACY1, ACY3, ACYP1, ACYP2, ADA, ADAM10, ADAM11, ADAM12, ADAM15, ADAM17, ADAM19, ADAM22, ADAM23, ADAM29, ADAM32, ADAM33, ADAM8, ADAM9, ADAMTS1, ADAMTS10, ADAMTS12, ADAMTS13, ADAMTS14, ADAMTS15,
ADAMTS16, ADAMTS17, ADAMTS18, ADAMTS19, ADAMTS2, ADAMTS20, ADAMTS3, ADAMTS5, ADAMTS6, ADAMTS7, ADAMTS9, ADAMTSL1, ADAMTSL2, ADAMTSL3, ADAMTSL4, ADAMTSL5, ADAP1, ADAP2, ADAR, ADARB1, ADARB2, ADAT1, ADAT2, ADAT3, ADCK1,
ADCK2, ADCY1, ADCY2, ADCY3, ADCY4, ADCY5, ADCY6, ADCY7, ADCY9, ADCYAP1, ADCYAP1R1, ADD1, ADD2, ADD3, ADGB, ADGRA1, ADGRA2, ADGRA3, ADGRB1, ADGRB2, ADGRB3, ADGRD1, ADGRD2, ADGRE2, ADGRE3,
ADGRE5, ADGRF1, ADGRF3, ADGRG1, ADGRG2, ADGRG3, ADGRG6, ADGRL1, ADGRL2, ADGRL3, ADGRL4, ADGRV1, ADH1B, ADH5, ADHFE1, ADI1, ADIPOR1, ADIPOR2, ADISSP, ADK, ADM, ADM2, ADNP, ADNP2, ADO,
ADORA1, ADORA2A, ADORA2B, ADPGK, ADPRH, ADPRHL1, ADPRM, ADPRS, ADRA1B, ADRA1D, ADRA2A, ADRA2B, ADRA2C, ADRB1, ADRM1, ADSL, ADSS1, ADSS2, AEBP1, AEBP2, AEN, AFAP1L1, AFAP1L2, AFDN, AFF1,
AFF2, AFF3, AFF4, AFG1L, AFG2A, AFG2B, AFG3L2, AFMID, AFP, AFTPH, AGA, AGAP1, AGAP2, AGAP3, AGBL2, AGBL3, AGBL4, AGBL5, AGFG1, AGFG2, AGK, AGL, AGMAT, AGO1, AGO2,
AGO3, AGO4, AGPAT1, AGPAT2, AGPAT3, AGPAT4, AGPAT5, AGPS, AGRN, AGTPBP1, AGTR1, AGTRAP, AHCTF1, AHCY, AHCYL1, AHCYL2, AHDC1, AHI1, AHNAK, AHNAK2, AHR, AHRR, AHSA1, AHSA2P, AIDA,
AIF1L, AIFM1, AIFM2, AIFM3, AIG1, AIMP1, AIMP2, AIP, AIRE, AIRIM, AJAP1, AJM1, AJUBA, AK1, AK2, AK3, AK4, AK5, AK6, AK7, AK8, AK9, AKAIN1, AKAP1, AKAP10,
AKAP11, AKAP12, AKAP13, AKAP17A, AKAP19, AKAP3, AKAP5, AKAP7, AKAP8, AKAP8L, AKAP9, AKIP1, AKIRIN1, AKIRIN2, AKNA, AKR1A1, AKR1B1, AKR1D1, AKR1E2, AKR7A2, AKR7L, AKT1, AKT1S1, AKT2, AKT3,
AKTIP, ALAD, ALAS1, ALB, ALCAM, ALDH16A1, ALDH18A1, ALDH1A2, ALDH1A3, ALDH1B1, ALDH1L1, ALDH1L2, ALDH2, ALDH3A1, ALDH3A2, ALDH3B1, ALDH4A1, ALDH5A1, ALDH6A1, ALDH7A1, ALDH9A1, ALDOA, ALDOC, ALG1, ALG10,
ALG10B, ALG11, ALG12, ALG13, ALG14, ALG1L2, ALG2, ALG3, ALG5, ALG6, ALG8, ALG9, ALK, ALKAL1, ALKAL2, ALKBH1, ALKBH2, ALKBH3, ALKBH4, ALKBH5, ALKBH6, ALKBH7, ALKBH8, ALLC, ALMS1,
ALOX12, ALOX12B, ALOX15, ALOX5, ALOXE3, ALPK1, ALPL, ALS2, ALS2CL, ALX1, ALX4, ALYREF, AMACR, AMBRA1, AMD1, AMDHD1, AMDHD2, AMER1, AMER3, AMFR, AMIGO1, AMIGO2, AMIGO3, AMMECR1, AMMECR1L,
AMN, AMN1, AMOT, AMOTL1, AMOTL2, AMPD2, AMPD3, AMPH, AMT, AMZ1, AMZ2, ANAPC1, ANAPC10, ANAPC11, ANAPC13, ANAPC15, ANAPC16, ANAPC2, ANAPC4, ANAPC5, ANAPC7, ANG, ANGEL1, ANGEL2, ANGPTL2,
ANGPTL4, ANGPTL6, ANK1, ANK2, ANK3, ANKAR, ANKDD1A, ANKDD1B, ANKEF1, ANKFY1, ANKH, ANKHD1, ANKHD1-EIF4EBP3, ANKIB1, ANKK1, ANKLE1, ANKLE2, ANKMY1, ANKMY2, ANKRA2, ANKRD10, ANKRD11, ANKRD12, ANKRD13A, ANKRD13B,
ANKRD13C, ANKRD13C-DT, ANKRD13D, ANKRD16, ANKRD17, ANKRD18A, ANKRD18B, ANKRD20A3P, ANKRD20A4P, ANKRD20A8P, ANKRD23, ANKRD24, ANKRD26, ANKRD27, ANKRD28, ANKRD29, ANKRD31, ANKRD33B, ANKRD34A, ANKRD34B, ANKRD35, ANKRD36, ANKRD36B, ANKRD36C, ANKRD37,
ANKRD39, ANKRD40, ANKRD42, ANKRD44, ANKRD46, ANKRD49, ANKRD50, ANKRD52, ANKRD53, ANKRD54, ANKRD6, ANKRD60, ANKRD62, ANKRD63, ANKRD65, ANKRD7, ANKRD9, ANKS1A, ANKS1B, ANKS3, ANKS6, ANKZF1, ANLN, ANO1, ANO10,
ANO2, ANO3, ANO4, ANO5, ANO6, ANO7, ANO8, ANO9, ANOS1, ANP32A, ANP32B, ANP32E, ANPEP, ANTKMT, ANTXR1, ANTXR2, ANTXRL, ANXA11, ANXA2, ANXA2R, ANXA3, ANXA4, ANXA5, ANXA6, ANXA7,
ANXA8L1, AOPEP, AP1AR, AP1B1, AP1G1, AP1G2, AP1M1, AP1S1, AP1S2, AP1S3, AP2A1, AP2A2, AP2B1, AP2S1, AP3B1, AP3B2, AP3D1, AP3M1, AP3M2, AP3S1, AP3S2, AP4B1, AP4E1, AP4M1, AP4S1,
AP5B1, AP5M1, AP5S1, AP5Z1, APAF1, APBA1, APBA2, APBA3, APBB1, APBB1IP, APBB2, APBB3, APC, APC2, APCDD1, APCDD1L, APEH, APEX1, APEX2, APH1A, APH1B, API5, APIP, APLF, APLN,
APLP1, APLP2, APMAP, APOB, APOBEC3B, APOBEC3C, APOBEC3D, APOBEC3F, APOBEC3G, APOBEC3H, APOBR, APOC1, APOE, APOL3, APOL6, APOLD1, APOO, APOOL, APP, APPBP2, APPL1, APPL2, APRT, APTX, AQP1,
AQP11, AQP3, AQP4, AQP5, AQP6, AQR, AR, ARAP1, ARAP2, ARAP3, ARB2A, ARC, AREG, AREL1, ARF1, ARF3, ARF4, ARF5, ARF6, ARFGAP1, ARFGAP2, ARFGAP3, ARFGEF1, ARFGEF2, ARFGEF3,
ARFIP1, ARFIP2, ARFRP1, ARG2, ARGLU1, ARHGAP1, ARHGAP10, ARHGAP11A, ARHGAP11B, ARHGAP12, ARHGAP17, ARHGAP20, ARHGAP21, ARHGAP22, ARHGAP23, ARHGAP24, ARHGAP25, ARHGAP26, ARHGAP27, ARHGAP28, ARHGAP29, ARHGAP30, ARHGAP31, ARHGAP32, ARHGAP33,
ARHGAP39, ARHGAP4, ARHGAP40, ARHGAP42, ARHGAP44, ARHGAP45, ARHGAP5, ARHGAP6, ARHGAP8, ARHGAP9, ARHGDIA, ARHGDIB, ARHGDIG, ARHGEF1, ARHGEF10, ARHGEF10L, ARHGEF11, ARHGEF12, ARHGEF15, ARHGEF16, ARHGEF17, ARHGEF18, ARHGEF19, ARHGEF2, ARHGEF25,
ARHGEF26, ARHGEF28, ARHGEF3, ARHGEF33, ARHGEF37, ARHGEF39, ARHGEF4, ARHGEF40, ARHGEF6, ARHGEF7, ARHGEF9, ARID1A, ARID1B, ARID2, ARID3A, ARID3B, ARID3C, ARID4A, ARID4B, ARID5A, ARID5B, ARIH1, ARIH2, ARIH2OS, ARK2C,
ARK2N, ARL1, ARL10, ARL13B, ARL14EP, ARL15, ARL16, ARL2, ARL2-SNX15, ARL2BP, ARL3, ARL4A, ARL4C, ARL5A, ARL6, ARL6IP1, ARL6IP4, ARL6IP5, ARL6IP6, ARL8A, ARL8B, ARMC10, ARMC2, ARMC3, ARMC5,
ARMC6, ARMC7, ARMC8, ARMC9, ARMCX1, ARMCX2, ARMCX3, ARMCX4, ARMCX5, ARMCX6, ARMH1, ARMH4, ARNT, ARNT2, ARPC1A, ARPC1B, ARPC2, ARPC3, ARPC4, ARPC4-TTLL3, ARPC5, ARPC5L, ARPIN, ARPIN-AP3S2, ARPP19,
ARPP21, ARRB1, ARRB2, ARRDC1, ARRDC2, ARRDC3, ARSA, ARSD, ARSG, ARSI, ARSJ, ARSK, ART5, ARTN, ARV1, ARVCF, ARX, AS3MT, ASAH1, ASAH2B, ASAP1, ASAP2, ASAP3, ASB1, ASB13,
ASB2, ASB3, ASB6, ASB7, ASB8, ASCC1, ASCC2, ASCC3, ASCL1, ASCL2, ASCL4, ASDURF, ASF1A, ASF1B, ASGR1, ASH1L, ASH2L, ASIC1, ASIC2, ASIC3, ASIC4, ASL, ASMTL, ASNS, ASNSD1,
ASPDH, ASPG, ASPH, ASPHD1, ASPHD2, ASPNAT, ASPSCR1, ASRGL1, ASS1, ASTE1, ASTL, ASTN1, ASTN2, ASXL1, ASXL2, ASXL3, ATAD1, ATAD2, ATAD2B, ATAD3A, ATAD3B, ATAD3C, ATAT1, ATE1, ATF1,
ATF2, ATF3, ATF4, ATF5, ATF6, ATF6B, ATF7, ATF7-NPFF, ATF7IP, ATF7IP2, ATG10, ATG101, ATG12, ATG13, ATG16L1, ATG16L2, ATG2B, ATG3, ATG4A, ATG4B, ATG4C, ATG4D, ATG5, ATG7, ATG9A,
ATG9B, ATIC, ATL1, ATL2, ATL3, ATM, ATMIN, ATN1, ATOH1, ATOH8, ATOSA, ATOSB, ATOX1, ATP10A, ATP10D, ATP11A, ATP11B, ATP11C, ATP12A, ATP13A1, ATP13A2, ATP13A3, ATP13A4, ATP1A1, ATP1A3,
ATP1B1, ATP1B2, ATP1B3, ATP23, ATP2A1, ATP2A2, ATP2A3, ATP2B1, ATP2B2, ATP2B3, ATP2C1, ATP2C2, ATP4A, ATP5F1A, ATP5F1B, ATP5F1C, ATP5F1D, ATP5F1E, ATP5IF1, ATP5MC1, ATP5MC2, ATP5MC3, ATP5ME, ATP5MF, ATP5MF-PTCD1,
ATP5MG, ATP5MJ, ATP5MK, ATP5PB, ATP5PD, ATP5PF, ATP5PO, ATP6AP1, ATP6AP2, ATP6V0A1, ATP6V0A2, ATP6V0B, ATP6V0C, ATP6V0D1, ATP6V0E2, ATP6V1A, ATP6V1B1, ATP6V1B2, ATP6V1C1, ATP6V1C2, ATP6V1D, ATP6V1E1, ATP6V1E2, ATP6V1F, ATP6V1G1,
ATP6V1H, ATP7A, ATP7B, ATP8A1, ATP8A2, ATP8B1, ATP8B2, ATP8B3, ATP8B4, ATP9A, ATP9B, ATPAF1, ATPAF2, ATPSCKMT, ATR, ATRAID, ATRIP, ATRN, ATRNL1, ATRX, ATXN1, ATXN10, ATXN1L, ATXN2, ATXN2L,
ATXN3, ATXN7, ATXN7L1, ATXN7L2, ATXN7L3, ATXN7L3B, AUNIP, AUP1, AURKA, AURKAIP1, AURKB, AUTS2, AVEN, AVL9, AVP, AVPI1, AVPR1A, AVPR1B, AXDND1, AXIN1, AXIN2, AXL, AZI2, AZIN1, AZIN2,
AZU1, B2M, B3GALNT1, B3GALNT2, B3GALT4, B3GALT5, B3GALT6, B3GAT1, B3GAT2, B3GAT3, B3GLCT, B3GNT2, B3GNT3, B3GNT4, B3GNT5, B3GNT7, B3GNT8, B3GNT9, B4GALNT1, B4GALNT2, B4GALNT3, B4GALNT4, B4GALT1, B4GALT2, B4GALT3,
B4GALT4, B4GALT5, B4GALT6, B4GALT7, B4GAT1, B9D1, B9D2, BAALC, BABAM1, BABAM2, BACE1, BACE2, BACH1, BACH2, BAD, BAG1, BAG3, BAG4, BAG5, BAG6, BAHCC1, BAHD1, BAIAP2, BAIAP2L1, BAIAP2L2,
BAIAP3, BAK1, BAMBI, BANF1, BANK1, BANP, BAP1, BAP18, BARD1, BARHL1, BARHL2, BARX1, BARX2, BASP1, BATF, BATF2, BATF3, BAX, BAZ1A, BAZ1B, BAZ2A, BAZ2B, BBC3, BBIP1, BBLN,
BBOF1, BBS1, BBS10, BBS12, BBS2, BBS4, BBS5, BBS7, BBS9, BBX, BCAM, BCAN, BCAP29, BCAP31, BCAR1, BCAR3, BCAS3, BCAS4, BCAT1, BCAT2, BCCIP, BCDIN3D, BCKDHA, BCKDHB, BCKDK,
BCL11A, BCL11B, BCL2, BCL2L1, BCL2L11, BCL2L12, BCL2L13, BCL2L2, BCL3, BCL6, BCL6B, BCL7A, BCL7B, BCL7C, BCL9, BCL9L, BCLAF1, BCOR, BCORL1, BCR, BCS1L, BDH1, BDNF, BDP1, BEAN1,
BECN1, BEGAIN, BEND3, BEND4, BEND5, BEND6, BEND7, BEST1, BEST2, BEST3, BET1, BET1L, BEX2, BEX3, BEX5, BFAR, BFSP1, BFSP2, BGLAP, BHLHA15, BHLHA9, BHLHE23, BHLHE40, BHLHE41, BHMT2,
BICC1, BICD1, BICD2, BICDL1, BICDL2, BICRA, BICRAL, BID, BIK, BIN1, BIN2, BIN3, BIRC2, BIRC3, BIRC5, BIRC6, BIRC7, BIVM, BKGD, BLACE, BLCAP, BLM, BLMH, BLOC1S1, BLOC1S2,
BLOC1S3, BLOC1S6, BLTP1, BLTP2, BLTP3A, BLTP3B, BLVRA, BLVRB, BMAL1, BMAL2, BMERB1, BMF, BMI1, BMP1, BMP2, BMP2K, BMP3, BMP4, BMP5, BMP6, BMP7, BMP8A, BMP8B, BMPER, BMPR1A,
BMPR1B, BMPR2, BMS1, BNC1, BNC2, BNIP1, BNIP2, BNIP3, BNIP3L, BOC, BOD1, BOD1L1, BOK, BOLA1, BOLA3, BOLL, BOP1, BORA, BORCS5, BORCS7, BORCS7-ASMT, BORCS8, BPHL, BPNT1, BPNT2,
BPTF, BRAF, BRAP, BRAT1, BRCA1, BRCA2, BRCC3, BRD1, BRD10, BRD2, BRD3, BRD3OS, BRD4, BRD7, BRD8, BRD9, BRF1, BRF2, BRI3, BRI3BP, BRINP2, BRINP3, BRIP1, BRIX1, BRK1,
BRME1, BRMS1, BRMS1L, BROX, BRPF1, BRPF3, BRSK1, BRSK2, BRWD1, BRWD3, BSCL2, BSDC1, BSG, BSN, BST1, BSX, BTBD1, BTBD10, BTBD19, BTBD2, BTBD3, BTBD6, BTBD7, BTBD8, BTBD9,
BTC, BTD, BTF3, BTF3L4, BTG1, BTG2, BTG3, BTG4, BTN2A1, BTN2A2, BTNL9, BTRC, BUB1, BUB1B, BUB3, BUD13, BUD23, BUD31, BYSL, BZW1, BZW2, C10orf143, C10orf53, C10orf67, C10orf71,
C11orf24, C11orf65, C11orf68, C11orf71, C11orf86, C11orf91, C11orf96, C11orf98, C12orf42, C12orf43, C12orf56, C12orf57, C12orf60, C12orf76, C14orf119, C14orf132, C14orf180, C14orf39, C14orf93, C15orf40, C15orf61, C15orf62, C16orf46, C16orf54, C16orf86,
C16orf95, C17orf100, C17orf107, C17orf113, C17orf58, C17orf67, C17orf75, C18orf21, C18orf32, C18orf54, C19orf12, C19orf25, C19orf33, C19orf38, C19orf44, C19orf47, C19orf48P, C19orf53, C19orf73, C19orf81, C19orf84, C19orf85, C1D, C1GALT1, C1GALT1C1,
C1GALT1C1L, C1orf122, C1orf146, C1orf159, C1orf167, C1orf174, C1orf198, C1orf21, C1orf216, C1orf35, C1orf50, C1orf52, C1orf53, C1orf56, C1orf74, C1orf87, C1orf94, C1QBP, C1QL1, C1QL3, C1QL4, C1QTNF1, C1QTNF12, C1QTNF2, C1QTNF4,
C1QTNF5, C1QTNF6, C1QTNF8, C1QTNF9B, C1RL, C1S, C2, C20orf144, C20orf204, C20orf96, C21orf58, C21orf91, C22orf15, C22orf23, C22orf39, C22orf46P, C2CD2, C2CD2L, C2CD3, C2CD4A, C2CD4B, C2CD4C, C2CD5, C2orf15, C2orf42,
C2orf68, C2orf72, C2orf76, C2orf81, C2orf92, C3, C3orf18, C3orf38, C3orf52, C3orf62, C3orf70, C3orf80, C3orf86P, C4orf33, C4orf36, C4orf46, C4orf50, C5orf15, C5orf22, C5orf24, C5orf34, C5orf47, C5orf52, C5orf63, C6orf120,
C6orf132, C6orf136, C6orf141, C6orf47, C6orf52, C6orf58, C6orf62, C7orf25, C7orf57, C8G, C8orf33, C8orf34, C8orf44, C8orf48, C8orf58, C8orf76, C8orf82, C8orf88, C9, C9orf40, C9orf43, C9orf50, C9orf72, C9orf78, C9orf85,
CA10, CA11, CA12, CA13, CA2, CA3, CA4, CA5B, CA7, CA8, CA9, CAAP1, CAB39, CAB39L, CABCOCO1, CABIN1, CABLES1, CABLES2, CABP1, CABP7, CABYR, CACFD1, CACHD1, CACNA1A, CACNA1B,
CACNA1C, CACNA1D, CACNA1E, CACNA1G, CACNA1H, CACNA2D1, CACNA2D2, CACNA2D3, CACNA2D4, CACNB1, CACNB2, CACNB3, CACNB4, CACNG2, CACNG4, CACNG5, CACNG6, CACNG7, CACNG8, CACTIN, CACUL1, CACYBP, CADM1, CADM2, CADM3,
CADM4, CADPS2, CAGE1, CALB2, CALCA, CALCB, CALCOCO1, CALCOCO2, CALCR, CALD1, CALHM2, CALHM6, CALM1, CALM2, CALM3, CALML4, CALN1, CALR, CALR3, CALU, CALY, CAMK1, CAMK1D, CAMK1G, CAMK2B,
CAMK2D, CAMK2G, CAMK2N1, CAMK2N2, CAMK4, CAMKK1, CAMKK2, CAMKMT, CAMKV, CAMLG, CAMP, CAMSAP1, CAMSAP2, CAMSAP3, CAMTA1, CAMTA2, CAND1, CAND2, CANT1, CANX, CAP1, CAP2, CAPG, CAPN1, CAPN10,
CAPN11, CAPN12, CAPN14, CAPN15, CAPN2, CAPN5, CAPN7, CAPNS1, CAPRIN1, CAPRIN2, CAPS2, CAPZA1, CAPZA2, CAPZB, CARD10, CARD11, CARD14, CARD19, CARD8, CARD9, CARF, CARHSP1, CARINH, CARM1, CARMIL1,
CARMIL2, CARMIL3, CARNMT1, CARNS1, CARS1, CARS2, CASC3, CASD1, CASK, CASKIN1, CASKIN2, CASP2, CASP3, CASP6, CASP7, CASP8, CASP9, CASR, CAST, CASTOR1, CASTOR3P, CASZ1, CAT, CATSPER1, CATSPER4,
CATSPERD, CATSPERE, CATSPERG, CATSPERQ, CATSPERZ, CAV1, CAV2, CAVIN1, CAVIN3, CBARP, CBFA2T2, CBFA2T3, CBFB, CBL, CBLB, CBLL1, CBLN1, CBLN2, CBLN3, CBR1, CBR3, CBR4, CBX1, CBX2, CBX3,
CBX4, CBX5, CBX6, CBX7, CBX8, CBY1, CC2D1A, CC2D1B, CC2D2A, CC2D2B, CCAR1, CCAR2, CCBE1, CCDC102A, CCDC102B, CCDC106, CCDC107, CCDC110, CCDC112, CCDC117, CCDC12, CCDC120, CCDC121, CCDC122, CCDC124,
CCDC125, CCDC126, CCDC127, CCDC13, CCDC134, CCDC136, CCDC137, CCDC138, CCDC14, CCDC140, CCDC142, CCDC146, CCDC148, CCDC149, CCDC150, CCDC152, CCDC154, CCDC157, CCDC159, CCDC160, CCDC163, CCDC169, CCDC170, CCDC171, CCDC174,
CCDC175, CCDC178, CCDC18, CCDC180, CCDC181, CCDC183, CCDC184, CCDC185, CCDC186, CCDC187, CCDC191, CCDC194, CCDC197, CCDC22, CCDC24, CCDC25, CCDC28A, CCDC28A-AS1, CCDC28B, CCDC3, CCDC30, CCDC32, CCDC33, CCDC34, CCDC38,
CCDC39, CCDC40, CCDC42, CCDC43, CCDC47, CCDC50, CCDC51, CCDC57, CCDC59, CCDC6, CCDC61, CCDC62, CCDC63, CCDC66, CCDC68, CCDC69, CCDC7, CCDC71, CCDC71L, CCDC74A, CCDC74B, CCDC77, CCDC78, CCDC8, CCDC82,
CCDC83, CCDC85A, CCDC85C, CCDC86, CCDC87, CCDC88A, CCDC88B, CCDC88C, CCDC9, CCDC90B, CCDC91, CCDC92, CCDC97, CCDC9B, CCER1, CCHCR1, CCK, CCKBR, CCL19, CCL27, CCL5, CCM2, CCM2L, CCN1, CCN2,
CCN3, CCN5, CCNA1, CCNA2, CCNB1, CCNB2, CCNB3, CCNC, CCND1, CCND2, CCND3, CCNDBP1, CCNE1, CCNE2, CCNF, CCNG1, CCNG2, CCNH, CCNI, CCNI2, CCNJ, CCNJL, CCNK, CCNL1, CCNL2,
CCNO, CCNQ, CCNT1, CCNT2, CCNY, CCNYL1, CCP110, CCPG1, CCR10, CCS, CCSAP, CCSER1, CCSER2, CCT2, CCT3, CCT4, CCT5, CCT6A, CCT6B, CCT7, CCT8, CD109, CD151, CD164, CD164L2,
CD177, CD19, CD200, CD22, CD24, CD244, CD247, CD248, CD274, CD276, CD2AP, CD2BP2, CD300A, CD300LB, CD300LG, CD302, CD320, CD33, CD37, CD38, CD4, CD40, CD44, CD46, CD47,
CD5, CD55, CD58, CD59, CD6, CD63, CD7, CD70, CD72, CD79A, CD79B, CD81, CD82, CD83, CD8A, CD8B, CD8B2, CD9, CD93, CD99, CD99L2, CDA, CDADC1, CDAN1, CDC123,
CDC14A, CDC14B, CDC16, CDC20, CDC20B, CDC23, CDC25A, CDC25B, CDC25C, CDC26, CDC27, CDC34, CDC37, CDC37L1, CDC40, CDC42, CDC42BPA, CDC42BPB, CDC42BPG, CDC42EP1, CDC42EP2, CDC42EP3, CDC42EP4, CDC42SE1, CDC42SE2,
CDC45, CDC50A, CDC5L, CDC6, CDC7, CDC73, CDCA2, CDCA3, CDCA4, CDCA5, CDCA7, CDCA7L, CDCA8, CDCP1, CDH1, CDH11, CDH15, CDH16, CDH18, CDH2, CDH20, CDH22, CDH23, CDH24, CDH3,
CDH4, CDH5, CDH6, CDH7, CDH8, CDHR1, CDHR2, CDHR3, CDHR5, CDIN1, CDIP1, CDIPT, CDK10, CDK11A, CDK11B, CDK12, CDK13, CDK14, CDK16, CDK17, CDK18, CDK19, CDK2, CDK20, CDK2AP1,
CDK2AP2, CDK4, CDK5, CDK5R1, CDK5RAP1, CDK5RAP2, CDK5RAP3, CDK6, CDK7, CDK8, CDK9, CDKAL1, CDKL1, CDKL2, CDKL3, CDKL5, CDKN1A, CDKN1B, CDKN1C, CDKN2A, CDKN2AIP, CDKN2B, CDKN2C, CDKN3, CDNF,
CDO1, CDON, CDPF1, CDR2, CDS1, CDS2, CDT1, CDV3, CDX1, CDYL, CDYL2, CEACAM1, CEACAM21, CEACAM4, CEACAM7, CEBPA, CEBPB, CEBPE, CEBPG, CEBPZ, CEBPZOS, CECR2, CELA3A, CELF1, CELF2,
CELF4, CELF5, CELF6, CELSR1, CELSR2, CELSR3, CEMIP, CEMIP2, CEMP1, CENATAC, CENPA, CENPB, CENPBD1P, CENPC, CENPE, CENPF, CENPH, CENPI, CENPK, CENPL, CENPM, CENPN, CENPO, CENPP, CENPQ,
CENPS, CENPS-CORT, CENPT, CENPU, CENPV, CENPVL3, CENPW, CENPX, CEP104, CEP112, CEP120, CEP126, CEP128, CEP131, CEP135, CEP15, CEP152, CEP162, CEP164, CEP170, CEP170B, CEP19, CEP192, CEP250, CEP290,
CEP295, CEP41, CEP43, CEP44, CEP55, CEP57, CEP57L1, CEP63, CEP68, CEP70, CEP72, CEP76, CEP78, CEP83, CEP85, CEP85L, CEP89, CEP95, CEPT1, CERCAM, CERK, CERKL, CERS1, CERS2, CERS4,
CERS5, CERS6, CERT1, CES1, CES2, CES4A, CETN2, CETN3, CETP, CFAP100, CFAP119, CFAP144, CFAP157, CFAP161, CFAP184, CFAP20, CFAP206, CFAP20DC, CFAP210, CFAP221, CFAP251, CFAP276, CFAP298, CFAP298-TCP10L, CFAP300,
CFAP36, CFAP410, CFAP418, CFAP43, CFAP46, CFAP52, CFAP53, CFAP54, CFAP57, CFAP58, CFAP61, CFAP68, CFAP69, CFAP73, CFAP74, CFAP77, CFAP90, CFAP91, CFAP92, CFAP96, CFAP97, CFAP99, CFD, CFL1, CFL2,
CFLAR, CFTR, CGAS, CGB2, CGB7, CGGBP1, CGN, CGNL1, CGREF1, CGRRF1, CH25H, CHAC1, CHAD, CHAF1A, CHAF1B, CHAMP1, CHAT, CHCHD1, CHCHD10, CHCHD2, CHCHD3, CHCHD4, CHCHD5, CHCHD6, CHCHD7,
CHCT1, CHD1, CHD1L, CHD2, CHD3, CHD4, CHD5, CHD6, CHD7, CHD8, CHD9, CHDH, CHEK1, CHEK2, CHERP, CHFR, CHGB, CHIC1, CHIC2, CHID1, CHIT1, CHKA, CHKB, CHKB-CPT1B, CHL1,
CHLSN, CHM, CHML, CHMP1A, CHMP1B, CHMP2A, CHMP2B, CHMP3, CHMP4A, CHMP4C, CHMP5, CHMP6, CHMP7, CHN1, CHN2, CHODL, CHORDC1, CHP1, CHP2, CHPF, CHPF2, CHPT1, CHRAC1, CHRD, CHRDL1,
CHRDL2, CHRM3, CHRNA3, CHRNA4, CHRNA5, CHRNA7, CHRNB1, CHRNB4, CHST1, CHST10, CHST11, CHST12, CHST13, CHST14, CHST15, CHST2, CHST3, CHST5, CHST6, CHST7, CHST8, CHST9, CHSY1, CHSY3, CHTF18,
CHTF8, CHTOP, CHUK, CHURC1, CHURC1-FNTB, CIAO1, CIAO2A, CIAO2B, CIAO3, CIAPIN1, CIART, CIB2, CIB4, CIBAR1, CIC, CIDEA, CIDEB, CIITA, CILK1, CILP2, CIMAP1B, CIMAP3, CIMIP2B, CIMIP2C, CIMIP5,
CIMIP6, CINP, CIP2A, CIPC, CIRBP, CIRSR, CISD1, CISD2, CISD3, CISH, CIT, CITED1, CITED2, CITED4, CIZ1, CKAP2, CKAP2L, CKAP4, CKAP5, CKB, CKLF, CKLF-CMTM1, CKM, CKMT2, CKS1B,
CKS2, CLASP1, CLASP2, CLASRP, CLBA1, CLCC1, CLCF1, CLCN1, CLCN2, CLCN3, CLCN4, CLCN5, CLCN6, CLCN7, CLCNKA, CLCNKB, CLDN1, CLDN10, CLDN11, CLDN12, CLDN14, CLDN15, CLDN16, CLDN23, CLDN3,
CLDN5, CLDN6, CLDN7, CLDN9, CLDND1, CLDND2, CLEC11A, CLEC16A, CLEC2L, CLEC9A, CLGN, CLHC1, CLIC1, CLIC3, CLIC4, CLIC5, CLIC6, CLINT1, CLIP1, CLIP2, CLIP3, CLIP4, CLK1, CLK2, CLK3,
CLK4, CLMB, CLMN, CLMP, CLN3, CLN5, CLN6, CLN8, CLNS1A, CLOCK, CLP1, CLPB, CLPP, CLPSL1, CLPSL2, CLPTM1, CLPTM1L, CLPX, CLSPN, CLSTN1, CLSTN2, CLSTN3, CLTA, CLTB, CLTC,
CLTCL1, CLU, CLUH, CLUL1, CLVS1, CLVS2, CLXN, CLYBL, CMAS, CMBL, CMC1, CMC2, CMC4, CMIP, CMKLR1, CMPK1, CMPK2, CMSS1, CMTM2, CMTM3, CMTM4, CMTM6, CMTM7, CMTM8, CMTR1,
CMTR2, CMYA5, CNBD2, CNBP, CNDP2, CNEP1R1, CNGA1, CNGA3, CNGA4, CNIH1, CNIH2, CNIH3, CNIH4, CNKSR1, CNKSR2, CNKSR3, CNMD, CNN1, CNN2, CNN3, CNNM2, CNNM3, CNNM4, CNOT1, CNOT10,
CNOT11, CNOT12, CNOT2, CNOT3, CNOT4, CNOT6, CNOT6L, CNOT7, CNOT8, CNOT9, CNP, CNPPD1, CNPY2, CNPY4, CNR1, CNRIP1, CNST, CNTD1, CNTFR, CNTLN, CNTN1, CNTN2, CNTN4, CNTN5, CNTNAP1,
CNTNAP2, CNTNAP3B, CNTNAP3C, CNTNAP5, CNTRL, CNTROB, COA1, COA3, COA4, COA5, COA6, COA7, COA8, COASY, COBL, COBLL1, COCH, COG1, COG2, COG3, COG4, COG5, COG6, COG7, COG8,
COIL, COL11A1, COL11A2, COL12A1, COL13A1, COL14A1, COL15A1, COL16A1, COL17A1, COL18A1, COL19A1, COL1A1, COL1A2, COL20A1, COL21A1, COL23A1, COL24A1, COL25A1, COL26A1, COL27A1, COL2A1, COL4A1, COL4A2, COL4A3, COL4A4,
COL4A5, COL4A6, COL5A1, COL5A3, COL6A1, COL6A2, COL7A1, COL8A1, COL8A2, COL9A1, COL9A2, COL9A3, COLEC11, COLEC12, COLGALT1, COLQ, COMMD1, COMMD10, COMMD2, COMMD3, COMMD3-BMI1, COMMD4, COMMD5, COMMD6, COMMD7,
COMMD8, COMMD9, COMP, COMT, COMTD1, COP1, COPA, COPB1, COPB2, COPE, COPG1, COPG2, COPRS, COPS3, COPS4, COPS5, COPS6, COPS7A, COPS7B, COPS8, COPS9, COPZ1, COPZ2, COQ10A, COQ10B,
COQ2, COQ3, COQ4, COQ5, COQ6, COQ7, COQ8A, COQ8B, COQ9, CORIN, CORO1A, CORO1B, CORO1C, CORO2A, CORO2B, CORO6, CORO7, CORO7-PAM16, COTL1, COX10, COX11, COX14, COX15, COX16, COX17,
COX18, COX19, COX20, COX4I1, COX5A, COX5B, COX6A1, COX6B1, COX6B2, COX6C, COX7A1, COX7A2, COX7A2L, COX7C, COX8A, COXFA4, COXFA4L2, COXFA4L3, CPA1, CPAMD8, CPAP, CPD, CPE, CPEB1, CPEB2,
CPEB3, CPEB4, CPED1, CPLANE1, CPLANE2, CPLX1, CPLX2, CPLX3, CPM, CPNE1, CPNE2, CPNE3, CPNE5, CPNE7, CPNE8, CPNE9, CPOX, CPPED1, CPQ, CPSF1, CPSF2, CPSF3, CPSF4, CPSF6, CPSF7,
CPT1A, CPT1B, CPT1C, CPT2, CPTP, CPVL, CPXM1, CPZ, CR1, CR1L, CR2, CRABP1, CRABP2, CRACD, CRACDL, CRACR2A, CRACR2B, CRADD, CRAMP1, CRAT, CRB2, CRB3, CRBN, CRCP, CREB1,
CREB3, CREB3L1, CREB3L2, CREB3L4, CREB5, CREBBP, CREBL2, CREBRF, CREBZF, CREG2, CRELD1, CRELD2, CREM, CRHR1, CRHR2, CRIM1, CRIP1, CRIP2, CRIP3, CRIPAK, CRIPT, CRIPTO, CRISP2, CRISPLD1, CRISPLD2,
CRK, CRKL, CRLF1, CRLF3, CRLS1, CRMP1, CRNKL1, CROCC, CROCC2, CROT, CRPPA, CRTAC1, CRTAP, CRTC1, CRTC2, CRTC3, CRY1, CRY2, CRYAB, CRYBA2, CRYBB1, CRYBB3, CRYBG1, CRYBG2, CRYBG3,
CRYGD, CRYGN, CRYL1, CRYM, CRYZ, CRYZL1, CS, CSAD, CSE1L, CSF1, CSF2RB, CSF3, CSF3R, CSGALNACT1, CSGALNACT2, CSK, CSKMT, CSMD1, CSMD2, CSMD3, CSNK1A1, CSNK1D, CSNK1E, CSNK1G1, CSNK1G2,
CSNK1G3, CSNK2A2, CSNK2B, CSPG4, CSPG5, CSPP1, CSRNP1, CSRNP2, CSRP1, CSRP2, CST3, CST6, CST7, CSTB, CSTF1, CSTF2, CSTF3, CSTPP1, CT62, CTBP1, CTBP2, CTBS, CTC1, CTCF, CTDNEP1,
CTDP1, CTDSP1, CTDSP2, CTDSPL, CTDSPL2, CTF1, CTH, CTHRC1, CTIF, CTNNA1, CTNNA2, CTNNAL1, CTNNB1, CTNNBIP1, CTNNBL1, CTNND2, CTNS, CTPS1, CTPS2, CTR9, CTSA, CTSB, CTSC, CTSD, CTSF,
CTSH, CTSL, CTSO, CTSV, CTSW, CTSZ, CTTN, CTTNBP2, CTTNBP2NL, CTU1, CTU2, CTXN1, CTXN2, CTXND1, CUEDC1, CUEDC2, CUL1, CUL2, CUL3, CUL4A, CUL4B, CUL5, CUL7, CUL9, CUTA,
CUTC, CUX1, CUX2, CWC15, CWC22, CWC25, CWC27, CWF19L1, CWH43, CXADR, CXCL1, CXCL12, CXCL14, CXCL16, CXCL2, CXCL3, CXCL5, CXCL6, CXCR3, CXCR4, CXorf38, CXorf58, CXXC1, CXXC4, CXXC5,
CYB561, CYB561A3, CYB561D1, CYB561D2, CYB5A, CYB5B, CYB5D1, CYB5D2, CYB5R1, CYB5R2, CYB5R3, CYB5R4, CYB5R5, CYBA, CYBC1, CYBRD1, CYC1, CYCS, CYFIP1, CYFIP2, CYGB, CYLD, CYP11A1, CYP1A1, CYP1B1,
CYP20A1, CYP24A1, CYP26A1, CYP26B1, CYP26C1, CYP27A1, CYP27B1, CYP27C1, CYP2A7, CYP2E1, CYP2J2, CYP2R1, CYP2S1, CYP2U1, CYP2W1, CYP39A1, CYP46A1, CYP4F22, CYP4F8, CYP4V2, CYP4X1, CYP51A1, CYP7B1, CYREN, CYRIA,
CYRIB, CYS1, CYSRT1, CYSTM1, CYTH1, CYTH2, CYTH3, CYTH4, CYTL1, CYYR1, CZIB, D2HGDH, DAAM1, DAAM2, DAB1, DAB2, DAB2IP, DACH1, DACH2, DACT1, DACT2, DACT3, DAD1, DAG1, DAGLA,
DAGLB, DALRD3, DAND5, DAO, DAP, DAP3, DAPK1, DAPK2, DAPK3, DAPL1, DARS1, DARS2, DAW1, DAXX, DAZAP1, DAZAP2, DBF4, DBF4B, DBH, DBI, DBN1, DBNDD1, DBNDD2, DBNL, DBP,
DBT, DBX1, DBX2, DCAF1, DCAF11, DCAF12, DCAF12L2, DCAF13, DCAF15, DCAF16, DCAF17, DCAF4, DCAF5, DCAF6, DCAF7, DCAF8, DCAKD, DCBLD1, DCBLD2, DCC, DCDC2, DCDC2C, DCHS1, DCHS2, DCK,
DCLK1, DCLK2, DCLK3, DCLRE1A, DCLRE1B, DCLRE1C, DCP1A, DCP1B, DCP2, DCPH1, DCPS, DCTD, DCTN1, DCTN2, DCTN3, DCTN5, DCTN6, DCTPP1, DCUN1D1, DCUN1D2, DCUN1D3, DCUN1D4, DCUN1D5, DCXR, DDA1,
DDAH1, DDAH2, DDB1, DDB2, DDHD1, DDHD2, DDI2, DDIAS, DDIT3, DDIT4, DDIT4L, DDN, DDOST, DDR1, DDX1, DDX11, DDX17, DDX18, DDX19A, DDX19B, DDX21, DDX23, DDX24, DDX25, DDX27,
DDX31, DDX39A, DDX39B, DDX3X, DDX3Y, DDX41, DDX42, DDX43, DDX46, DDX47, DDX49, DDX5, DDX50, DDX51, DDX52, DDX54, DDX55, DDX56, DDX59, DDX6, DDX60, DDX60L, DEAF1, DECR1, DECR2,
DEDD, DEDD2, DEF6, DEF8, DEFB133, DEGS1, DEGS2, DEK, DELE1, DENND10, DENND11, DENND1A, DENND1B, DENND1C, DENND2A, DENND2B, DENND2C, DENND2D, DENND3, DENND4A, DENND4B, DENND4C, DENND5A, DENND5B, DENND6A,
DENND6B, DENR, DEPDC1, DEPDC1B, DEPDC4, DEPDC5, DEPDC7, DEPP1, DERA, DERL1, DERL2, DERL3, DERPC, DES, DESI1, DESI2, DET1, DEUP1, DEXI, DFFA, DFFB, DGAT1, DGAT2, DGCR2, DGCR6L,
DGCR8, DGKA, DGKB, DGKD, DGKE, DGKG, DGKH, DGKI, DGKK, DGKQ, DGKZ, DGLUCY, DHCR24, DHCR7, DHDDS, DHDH, DHFR, DHFR2, DHODH, DHPS, DHRS1, DHRS11, DHRS12, DHRS13, DHRS2,
DHRS3, DHRS4, DHRS4L2, DHRS7, DHRS7B, DHRSX, DHTKD1, DHX15, DHX16, DHX29, DHX30, DHX32, DHX33, DHX34, DHX35, DHX36, DHX38, DHX40, DHX57, DHX58, DHX8, DHX9, DIABLO, DIAPH1, DIAPH2,
DIAPH3, DICER1, DIDO1, DIMT1, DIO1, DIO3, DIP2A, DIP2B, DIP2C, DIP2C-AS1, DIPK1A, DIPK1B, DIPK1C, DIPK2A, DIRAS1, DIRAS2, DIRAS3, DIS3, DIS3L, DIS3L2, DISC1, DISP1, DISP2, DISP3, DIXDC1,
DKC1, DKK1, DKK2, DKK3, DKKL1, DLAT, DLC1, DLD, DLEU1, DLEU7, DLG1, DLG2, DLG3, DLG4, DLG5, DLGAP1, DLGAP2, DLGAP3, DLGAP4, DLGAP5, DLK1, DLK2, DLL1, DLL3, DLL4,
DLST, DLX1, DLX2, DLX3, DLX4, DLX6, DMAC2, DMAC2L, DMAP1, DMC1, DMD, DMGDH, DMKN, DMPK, DMRT1, DMRT2, DMRT3, DMRTA1, DMRTA2, DMTF1, DMTN, DMWD, DMXL1, DMXL2, DNA2,
DNAAF1, DNAAF10, DNAAF11, DNAAF19, DNAAF3, DNAAF4, DNAAF5, DNAAF6, DNAAF8, DNAAF9, DNAH10, DNAH11, DNAH12, DNAH14, DNAH17, DNAH2, DNAH3, DNAH6, DNAH7, DNAH8, DNAH9, DNAI1, DNAI2, DNAI3, DNAI4,
DNAI7, DNAJA1, DNAJA2, DNAJA3, DNAJA4, DNAJB1, DNAJB11, DNAJB12, DNAJB14, DNAJB2, DNAJB4, DNAJB5, DNAJB6, DNAJB9, DNAJC1, DNAJC10, DNAJC11, DNAJC13, DNAJC14, DNAJC15, DNAJC17, DNAJC18, DNAJC19, DNAJC2, DNAJC21,
DNAJC22, DNAJC24, DNAJC25, DNAJC25-GNG10, DNAJC27, DNAJC28, DNAJC3, DNAJC30, DNAJC4, DNAJC5, DNAJC5G, DNAJC6, DNAJC7, DNAJC8, DNAJC9, DNAL1, DNAL4, DNASE1, DNASE1L1, DNASE1L2, DNER, DNLZ, DNM1, DNM1L, DNM2,
DNM3, DNMBP, DNMT1, DNMT3A, DNMT3B, DNPEP, DNPH1, DNTTIP1, DNTTIP2, DOC2A, DOC2B, DOCK1, DOCK10, DOCK11, DOCK2, DOCK3, DOCK4, DOCK5, DOCK6, DOCK7, DOCK8, DOCK9, DOHH, DOK1, DOK2,
DOK3, DOK4, DOK5, DOK6, DOK7, DOLK, DOLPP1, DONSON, DOP1B, DOT1L, DPAGT1, DPCD, DPEP1, DPEP2, DPF1, DPF2, DPF3, DPH1, DPH2, DPH3, DPH5, DPH6, DPH7, DPM1, DPM2,
DPM3, DPP10, DPP3, DPP4, DPP6, DPP7, DPP8, DPP9, DPY19L1, DPY19L2, DPY19L3, DPY19L4, DPY30, DPYD, DPYSL2, DPYSL3, DPYSL4, DPYSL5, DR1, DRAM1, DRAM2, DRAP1, DRAXIN, DRC1, DRC10,
DRC11, DRC3, DRC4, DRC5, DRC7, DRC8, DRC9, DRD1, DRD2, DRD4, DRD5, DRG1, DRG2, DRGX, DROSHA, DSC2, DSC3, DSCAM, DSCAML1, DSCC1, DSE, DSEL, DSG2, DSN1, DSP,
DST, DSTN, DSTYK, DTD1, DTD2, DTNA, DTNB, DTNBP1, DTWD1, DTWD2, DTX1, DTX2, DTX3, DTX3L, DTX4, DTYMK, DUOX1, DUOX2, DUOXA1, DUOXA2, DUS1L, DUS2, DUS3L, DUS4L, DUSP1,
DUSP10, DUSP11, DUSP12, DUSP13B, DUSP14, DUSP15, DUSP16, DUSP18, DUSP19, DUSP2, DUSP22, DUSP23, DUSP26, DUSP28, DUSP3, DUSP4, DUSP5, DUSP6, DUSP7, DUSP8, DUSP9, DUT, DVL1, DVL2, DVL3,
DXO, DYDC1, DYDC2, DYM, DYNC1H1, DYNC1I1, DYNC1I2, DYNC1LI1, DYNC1LI2, DYNC2H1, DYNC2I1, DYNC2I2, DYNC2LI1, DYNLL1, DYNLRB1, DYNLRB2, DYNLT1, DYNLT2, DYNLT2B, DYNLT3, DYNLT5, DYRK1A, DYRK1B, DYRK2, DYRK3,
DYRK4, DYSF, DZANK1, DZIP1, DZIP1L, DZIP3, E2F1, E2F2, E2F3, E2F4, E2F5, E2F6, E2F7, E2F8, E4F1, EAF1, EAF2, EARS2, EBAG9, EBF1, EBF2, EBF3, EBF4, EBNA1BP2, EBP,
EBPL, ECD, ECE1, ECE2, ECEL1, ECH1, ECHDC1, ECHDC2, ECHDC3, ECHS1, ECI1, ECI2, ECPAS, ECRG4, ECSIT, ECT2, ECT2L, EDA, EDAR, EDARADD, EDC3, EDC4, EDEM1, EDEM3, EDF1,
EDIL3, EDN1, EDN2, EDN3, EDNRB, EDRF1, EEA1, EED, EEF1A1, EEF1A2, EEF1AKMT1, EEF1AKMT2, EEF1AKMT3, EEF1AKMT4, EEF1AKMT4-ECE2, EEF1B2, EEF1D, EEF1E1, EEF1G, EEF2, EEF2K, EEF2KMT, EEFSEC, EEIG1, EEIG2
